Organism: Homo sapiens
Source: KEA3, The Kinase Library library
Content: substrates predicted from peptide-array kinase motifs

Predicted substrates (843):
ABCB1, ABHD15, ABL1, ABL2, ABLIM1, ABLIM3, ACAP1, ACTL8, ADRB1, AEBP2, AFAP1L1, AGAP2, AKAP12, AKAP13, AKAP17A, AKAP5, AKAP9, AKNA, ALKBH5, ALPK3, ALYREF, ANK3, ANKRD2, ANKRD33B, ANKS1A,
APBB1, APBB2, APC, APOBEC3B, APTX, ARFGEF2, ARHGAP11A, ARHGAP17, ARHGAP19, ARHGAP21, ARHGAP22, ARHGAP23, ARHGAP35, ARHGAP39, ARHGAP45, ARHGAP9, ARHGEF12, ARHGEF16, ARHGEF17, ARHGEF18, ARHGEF2, ARHGEF26, ARHGEF40, ARHGEF5, ARID3A,
ARID4A, ARID5B, ARL6IP6, ASH1L, ATF1, ATF7, ATF7-NPFF, ATF7IP, ATG16L2, ATL2, ATOSB, ATP1A1, ATR, ATRX, ATXN1, AURKA, AURKB, AURKC, BAG6, BAHD1, BCL2L11, BCORL1, BEGAIN, BEST1, BICDL2,
BLVRA, BMAL1, BMI1, BMPER, BNC1, BNIP2, BOD1L1, BOK, BORCS6, BRCA1, BRD1, BRD2, BRPF1, BRWD3, BTK, CAAP1, CABLES1, CACNA1C, CALD1, CAMK2A, CAMKK1, CAMKK2, CAPN1, CAPN2, CARMIL2,
CASKIN1, CASKIN2, CASP9, CASR, CBARP, CCDC120, CCDC80, CCDC86, CCDC88A, CCDC88B, CCM2L, CCPG1, CCR7, CD74, CDC25A, CDC25B, CDC27, CDC42BPA, CDCA2, CDCA7, CDCA7L, CDK11B, CDK12, CDK13, CDK16,
CDK17, CDK18, CDK9, CDKN1A, CDKN1C, CDR2L, CENPA, CEP128, CEP170, CEP170B, CERT1, CFTR, CGN, CGNL1, CHD1, CHD4, CHERP, CHKB, CIC, CLASP1, CLCN2, CLDN23, CLK1, CLK2, CLK3,
CLK4, COIL, COMMD3-BMI1, CRACDL, CRACR2B, CREB1, CREBZF, CRYBG1, CRYBG3, CTDP1, CTDSPL2, CTNNB1, CTR9, CUL4A, CUX1, CWC22, CX3CR1, CYTH2, DAAM2, DAPK3, DCAF10, DCAF11, DDA1, DDX20, DDX3X,
DENND1C, DENND5B, DEPDC5, DEPTOR, DGAT1, DGKZ, DLC1, DLG5, DLGAP4, DMAP1, DMXL1, DMXL2, DNTTIP1, DOCK2, DOCK5, DONSON, DOT1L, DR1, DSN1, DSP, DTL, DUOX1, DUSP7, DUSP9, EDNRA,
EFS, EGFR, EHBP1L1, EI24, EIF2D, EIF4G1, ELFN1, EMSY, EOMES, EP400, EPS15L1, EPS8L1, ERBB2, ESR1, ESR2, ETV1, ETV5, EXPH5, FAM110A, FAM219A, FAM47A, FBXO42, FGD6, FHIP1B, FHOD1,
FHOD3, FILIP1, FLNA, FOSL2, FOXG1, FOXO1, FOXO4, FOXP3, FRMD4B, FRY, GABRB1, GABRB3, GALNT5, GANAB, GAS2L1, GAS7, GATA1, GATA3, GEMIN5, GIMAP8, GIT2, GLI1, GLI2, GOLGA3, GON4L,
GP1BA, GPATCH2, GPATCH8, GPR15, GPR161, GPRIN2, GRID2IP, GRIN1, GRK7, GRM7, GRN, GRWD1, GSK3A, GSK3B, GTF3C1, GTSE1, GUCA1B, GYS1, H2BC3, HAUS6, HBP1, HEATR3, HELLS, HEPH, HERC1,
HEXD, HEXIM1, HID1, HIRA, HIVEP1, HLCS, HPS5, HSD17B11, HSPG2, HTT, HUWE1, IBTK, IER2, IFI16, IL1A, IL2RA, ILDR1, ILF3, INCENP, INF2, INTS3, IQGAP2, IQGAP3, IRAG1, IRAG2,
IRS1, IRS2, IRS4, ITGB3BP, ITPR1, JADE2, JMJD6, JPH1, KANK1, KAT5, KAT6A, KATNIP, KCNH2, KCNJ1, KCNJ16, KCNK3, KCNK5, KCNK9, KCNMB4, KCNN2, KCNQ1, KCNQ2, KCTD15, KDM1A, KDM3B,
KDM5A, KIAA1671, KIF13B, KIF1C, KIF23, KIF27, KIF2A, KIF2C, KIF3A, KIF4A, KIT, KLC2, KLHDC7B, KMT2A, KMT2B, KMT2D, KNL1, KRTCAP3, LAG3, LARP1, LARP1B, LARP4B, LARP7, LDB1, LEMD2,
LIMCH1, LIMK1, LIMK2, LIN9, LLGL2, LMO7, LRCH4, LRIF1, LRRFIP1, LRRFIP2, LTF, LYAR, LYL1, LYST, MAGI3, MAP2, MAP3K11, MAP3K2, MAP3K5, MAP3K7, MAP4K1, MAP4K2, MAP4K3, MAP4K4, MAP9,
MAPKAP1, MARCKS, MARCKSL1, MAST1, MAST2, MAST3, MAST4, MATR3, MAZ, MCM9, MCOLN1, MCOLN2, MDC1, MDH1, MED14, MEPCE, MEX3C, MEX3D, MICAL3, MICALL1, MIDEAS, MIIP, MINK1, MITF, MKI67,
MLLT3, MLPH, MLXIPL, MORC2, MORC3, MPIG6B, MRTFA, MSANTD4, MTCL1, MTF2, MTMR10, MTMR14, MTSS1, MTSS2, MTUS1, MVD, MYBPC3, MYD88, MYH15, MYO10, MYO1E, MYO1F, MYO1G, MYO3A, MYO5B,
MYO7B, MYO9B, MYOD1, NADK, NCAPD3, NCAPH, NCAPH2, NCF1, NCK2, NCOA1, NCOA6, NCOR1, NCOR2, NDE1, NEBL, NELFA, NEO1, NES, NET1, NF1, NFATC1, NFATC2, NFATC2IP, NFATC4, NFRKB,
NGEF, NHS, NHSL3, NIBAN1, NOLC1, NOP2, NOP56, NOPCHAP1, NOS3, NRDC, NSD1, NSD2, NUFIP2, NUMA1, NUMB, NUMBL, NUP133, ORAI1, ORC1, OSBPL10, OSBPL5, OTOP3, OXR1, P2RY2, P3H3,
P4HA1, PABIR1, PABIR2, PAK3, PAK4, PAK6, PALM2AKAP2, PANK2, PARP10, PATJ, PBRM1, PCF11, PCGF2, PCM1, PCNT, PCNX1, PDCD4, PDE1C, PDE3A, PDE3B, PDE4A, PDE4B, PDE4C, PDE4D, PDE4DIP,
PELI1, PFAS, PFKFB2, PFKM, PFKP, PHC2, PHC3, PHETA1, PHF14, PHF20, PHF3, PHLDB1, PHLDB2, PIANP, PIGB, PIK3AP1, PIK3R5, PIMREG, PIP5K1B, PIP5K1C, PITPNB, PITPNC1, PITPNM1, PITPNM2, PITPNM3,
PKD1, PKD2, PKLR, PLCB3, PLCG2, PLCL1, PLCL2, PLD1, PLEC, PLEK, PLEKHA3, PLEKHA6, PLEKHG3, PLK1, PLK3, PLPP6, PLPP7, PLXDC2, PLXNB1, PNN, POLR1E, POLR3C, POU2F1, POU2F3, POU5F1,
PPARGC1A, PPFIA3, PPHLN1, PPIP5K2, PPM1H, PPP1R10, PPP1R11, PPP1R12A, PPP1R12B, PPP1R12C, PPP1R13L, PPP1R16B, PPP1R1A, PPP1R1B, PPP1R1C, PPP1R3A, PPP1R3G, PPP1R8, PPP6R3, PREX1, PRICKLE3, PRKAG2, PRKAR2B, PRKD1, PRKD2,
PRKD3, PRKDC, PRM2, PRPF38B, PRPSAP2, PRR36, PRR5, PRRC2C, PRRT3, PTPN12, PTPN14, PTS, PXN, PYGB, PYGL, PYGM, PYGO2, QARS1, RAB11FIP5, RAB18, RAB25, RACGAP1, RALA, RAP1A, RAP1B,
RAP1GAP2, RAPGEF2, RAPGEF6, RARA, RARG, RASAL2, RASAL3, RASD2, RASGRF1, RASGRF2, RASGRP2, RASGRP4, RASSF1, RBM10, RBM15, RBM15B, RBM17, RBM27, RBM34, RBM5, RBM8A, RBSN, REM2, RERE, RFFL,
RFX5, RGCC, RGL2, RGS18, RHBDF1, RHBDF2, RIF1, RIN2, RIPOR2, RIPOR3, RND3, RNF111, RNF169, RNF19A, RNF217, RNF223, RNFT2, RPL15, RPL34, RPL5, RPS6, RPS6KA2, RPTOR, RSBN1, RSF1,
RTN4, RUBCN, RUNDC3A, RUNX2, RUNX3, RUVBL2, RWDD2B, S1PR1, SACK1E, SACK1G, SACK1H, SALL3, SAPCD2, SASH1, SBSPON, SCAF1, SCARF1, SCN7A, SEC23A, SECISBP2L, SELENON, SENP2, SENP7, SEPTIN1, SETD1A,
SETD2, SF1, SF3B1, SGO1, SGO2, SGPP1, SH2D3A, SH3PXD2A, SH3RF1, SH3RF3, SHANK3, SHKBP1, SIK1, SIK2, SIPA1, SIT1, SKA3, SKI, SLA, SLA2, SLAIN2, SLC14A2, SLC18B1, SLC1A3, SLC27A2,
SLC39A7, SLC4A2, SLC66A2, SLC6A15, SLC8B1, SLC9A3, SLK, SLX9, SMARCAD1, SMARCC1, SMARCC2, SMCHD1, SNRPA1, SON, SORBS2, SOWAHB, SOX5, SOX6, SOX9, SP100, SPECC1L, SPEG, SPEN, SPIRE2, SPN,
SPNS1, SQSTM1, SRBD1, SRCAP, SRRM1, SRRM2, SRSF10, SRSF12, SRSF2, SSH3, SSTR5, STAR, STK11, STK11IP, STK32C, STX12, STX1A, STYXL2, SUCO, SUGP2, SUN1, SUN2, SUPT16H, SUPT6H, SVIL,
SYDE1, SYNE2, SYNM, SYTL1, TAF15, TAOK2, TASOR, TBC1D1, TBC1D30, TBC1D4, TBC1D9B, TCF20, TECPR2, TERF2IP, TERT, TESK2, TFE3, TFEB, TGFB1I1, THOC5, THRAP3, TKFC, TMEM131, TMEM217, TNFRSF11A,
TNIK, TNNI3, TOP2A, TOP2B, TOR4A, TP53BP1, TP53RK, TRA2A, TRA2B, TRAK1, TRIM17, TRPC6, TRPM8, TRPS1, TRPV1, TRPV6, TSPYL2, TTC39A, TTC39B, TTC7A, TTN, TUSC2, TUT7, TWIST1, UBE2O,
UBE2T, UBR5, UFL1, UNC45A, URI1, USP13, USP35, VANGL1, VASP, WDR13, WDR43, WDR62, WDR81, WNK1, WNK4, WRNIP1, WWC3, YWHAB, YWHAG, YWHAZ, ZBTB11, ZBTB44, ZC3H11A, ZC3H11B, ZC3H13,
ZC3HAV1, ZCCHC17, ZFC3H1, ZFP36L1, ZFP91, ZMYM4, ZNF106, ZNF185, ZNF212, ZNF318, ZNF337, ZNF512B, ZNF518A, ZNF608, ZNF609, ZNF652, ZNF687, ZNF839

Kinase: SGK3 (serum/glucocorticoid regulated kinase family member 3)
